Organism: Sus scrofa
Source: miEAA, GO Annotations indirect mature

microRNAs (1):
- ssc-miR-130b-3p

microRNA set: positive regulation of prostaglandin biosynthetic process (GO:0031394)
